# TAL1

Organism: Homo sapiens
Source: miEAA, TransmiR Transcription factors precursor

microRNAs (831):
hsa-mir-451a, hsa-mir-7106, hsa-mir-3193, hsa-mir-3960, hsa-let-7c, hsa-mir-6782, hsa-mir-4644, hsa-mir-369, hsa-mir-5094, hsa-mir-6802, hsa-mir-6768, hsa-mir-1302-2, hsa-mir-4666a, hsa-mir-6512, hsa-mir-548aw, hsa-mir-6861, hsa-mir-4732, hsa-mir-1184-1, hsa-mir-4741, hsa-mir-1303, hsa-mir-2355, hsa-mir-326, hsa-mir-6843, hsa-mir-3137, hsa-mir-3194,
hsa-mir-7977, hsa-mir-1290, hsa-mir-4422, hsa-mir-3650, hsa-mir-124-1, hsa-mir-3680-1, hsa-mir-4284, hsa-mir-4280, hsa-mir-640, hsa-mir-877, hsa-mir-1913, hsa-mir-4657, hsa-mir-93, hsa-mir-3155a, hsa-mir-3652, hsa-mir-6749, hsa-mir-3183, hsa-mir-6849, hsa-mir-548at, hsa-mir-7846, hsa-mir-3667, hsa-mir-1843, hsa-mir-5047, hsa-mir-4448, hsa-mir-5193,
hsa-mir-215, hsa-mir-7976, hsa-mir-5190, hsa-mir-3649, hsa-mir-6812, hsa-mir-7845, hsa-mir-1271, hsa-mir-8075, hsa-mir-6844, hsa-mir-101-2, hsa-mir-103a-2, hsa-mir-5194, hsa-mir-6853, hsa-mir-30c-1, hsa-mir-3124, hsa-mir-3691, hsa-mir-639, hsa-mir-4539, hsa-mir-4755, hsa-mir-875, hsa-mir-4298, hsa-mir-6762, hsa-mir-18a, hsa-mir-223, hsa-mir-6832,
hsa-mir-1227, hsa-mir-6081, hsa-mir-675, hsa-mir-1322, hsa-mir-3668, hsa-mir-6090, hsa-mir-4453, hsa-mir-6852, hsa-mir-146a, hsa-let-7a-1, hsa-mir-1284, hsa-mir-3164, hsa-mir-8057, hsa-mir-6132, hsa-mir-3180-2, hsa-mir-5090, hsa-mir-4482, hsa-mir-632, hsa-mir-579, hsa-mir-942, hsa-mir-219a-1, hsa-mir-4774, hsa-mir-200c, hsa-mir-1281, hsa-mir-423,
hsa-mir-2467, hsa-mir-4659a, hsa-mir-1268b, hsa-mir-5699, hsa-mir-345, hsa-mir-3173, hsa-mir-874, hsa-mir-4489, hsa-mir-4700, hsa-mir-3180-3, hsa-mir-604, hsa-mir-5696, hsa-mir-939, hsa-mir-4762, hsa-let-7g, hsa-mir-1537, hsa-mir-4435-1, hsa-mir-6875, hsa-mir-3609, hsa-mir-1288, hsa-mir-5695, hsa-mir-8066, hsa-mir-6840, hsa-mir-6888, hsa-mir-4519,
hsa-mir-1263, hsa-mir-1302-3, hsa-mir-4487, hsa-mir-568, hsa-mir-609, hsa-mir-1287, hsa-mir-1909, hsa-mir-126, hsa-mir-3686, hsa-mir-6836, hsa-mir-4322, hsa-mir-4507, hsa-mir-181b-2, hsa-mir-7849, hsa-mir-4761, hsa-mir-3085, hsa-mir-4524a, hsa-mir-3660, hsa-mir-532, hsa-mir-107, hsa-mir-1248, hsa-mir-3614, hsa-mir-641, hsa-mir-612, hsa-mir-4512,
hsa-mir-3064, hsa-mir-943, hsa-mir-3136, hsa-mir-3658, hsa-mir-188, hsa-mir-6883, hsa-mir-4678, hsa-mir-6515, hsa-mir-6828, hsa-mir-4498, hsa-mir-6862-1, hsa-mir-3937, hsa-mir-4721, hsa-mir-601, hsa-mir-6809, hsa-mir-4651, hsa-mir-6894, hsa-mir-365b, hsa-mir-3199-2, hsa-mir-6770-3, hsa-mir-6772, hsa-mir-4714, hsa-mir-4420, hsa-mir-4438, hsa-mir-6817,
hsa-mir-603, hsa-mir-940, hsa-mir-4723, hsa-mir-3684, hsa-mir-4766, hsa-mir-12119, hsa-mir-7150, hsa-mir-623, hsa-mir-3939, hsa-mir-8076, hsa-mir-558, hsa-mir-25, hsa-mir-7844, hsa-mir-4782, hsa-mir-1265, hsa-mir-550a-3, hsa-mir-6754, hsa-mir-6819, hsa-mir-6731, hsa-mir-5582, hsa-mir-3138, hsa-mir-5706, hsa-mir-12122, hsa-mir-3125, hsa-mir-4676,
hsa-mir-10393, hsa-mir-6506, hsa-mir-4707, hsa-mir-6769a, hsa-mir-6789, hsa-mir-199a-1, hsa-mir-6874, hsa-mir-5093, hsa-mir-92a-1, hsa-mir-555, hsa-mir-1178, hsa-mir-6750, hsa-mir-1-2, hsa-mir-8079, hsa-mir-6773, hsa-mir-760, hsa-mir-6089-2, hsa-mir-19b-1, hsa-mir-92b, hsa-mir-4513, hsa-mir-4767, hsa-mir-483, hsa-mir-6756, hsa-mir-8073, hsa-mir-1236,
hsa-mir-410, hsa-mir-3198-1, hsa-mir-12136, hsa-mir-6827, hsa-mir-6777, hsa-mir-3196, hsa-mir-648, hsa-mir-6796, hsa-mir-607, hsa-mir-3121, hsa-mir-6502, hsa-mir-27a, hsa-mir-1302-9, hsa-mir-6751, hsa-mir-3200, hsa-mir-5010, hsa-mir-500a, hsa-mir-3165, hsa-mir-4709, hsa-mir-6769b, hsa-mir-6878, hsa-mir-6079, hsa-mir-548bb, hsa-mir-4439, hsa-mir-7160,
hsa-mir-4463, hsa-mir-3186, hsa-mir-6893, hsa-mir-4306, hsa-mir-6500, hsa-mir-6813, hsa-mir-3917, hsa-mir-3188, hsa-mir-29b-2, hsa-mir-8074, hsa-mir-548am, hsa-mir-99a, hsa-mir-576, hsa-mir-6805, hsa-mir-4647, hsa-mir-138-2, hsa-mir-106b, hsa-mir-5571, hsa-mir-599, hsa-mir-1200, hsa-mir-3133, hsa-mir-665, hsa-mir-6504, hsa-mir-1266, hsa-mir-4517,
hsa-mir-4690, hsa-mir-6881, hsa-mir-24-2, hsa-mir-4724, hsa-mir-3128, hsa-mir-30a, hsa-mir-3651, hsa-mir-21, hsa-mir-4646, hsa-mir-4523, hsa-mir-4728, hsa-mir-7111, hsa-mir-3117, hsa-mir-1229, hsa-mir-6866, hsa-mir-137, hsa-mir-6529, hsa-mir-6879, hsa-mir-6829, hsa-mir-7855, hsa-mir-6810, hsa-mir-3618, hsa-mir-4803, hsa-mir-4804, hsa-mir-17,
hsa-mir-551b, hsa-mir-4797, hsa-mir-1180, hsa-mir-3648-2, hsa-mir-6859-1, hsa-mir-16-1, hsa-mir-4674, hsa-mir-216a, hsa-mir-3119-2, hsa-mir-141, hsa-mir-548al, hsa-mir-922, hsa-mir-27b, hsa-mir-6077, hsa-mir-4474, hsa-mir-2116, hsa-mir-4757, hsa-mir-6889, hsa-mir-4765, hsa-mir-6124, hsa-mir-6862-2, hsa-mir-4772, hsa-mir-335, hsa-mir-1228, hsa-mir-4471,
hsa-mir-619, hsa-mir-1238, hsa-mir-5088, hsa-mir-142, hsa-mir-548ar, hsa-mir-4751, hsa-mir-12117, hsa-mir-4282, hsa-mir-508, hsa-mir-6786, hsa-mir-196b, hsa-mir-6886, hsa-mir-4263, hsa-mir-636, hsa-mir-342, hsa-mir-5192, hsa-mir-4753, hsa-mir-2861, hsa-mir-4645, hsa-mir-4496, hsa-mir-33a, hsa-mir-6820, hsa-mir-548s, hsa-mir-4504, hsa-mir-6738,
hsa-mir-501, hsa-mir-5000, hsa-mir-6753, hsa-mir-3677, hsa-mir-3151, hsa-mir-6070, hsa-mir-6511a-1, hsa-mir-3150a, hsa-mir-1825, hsa-mir-6764, hsa-mir-4485, hsa-mir-320e, hsa-mir-3921, hsa-mir-3913-1, hsa-mir-550b-1, hsa-mir-4522, hsa-mir-5585, hsa-mir-1279, hsa-mir-4999, hsa-mir-581, hsa-mir-10525, hsa-mir-4744, hsa-mir-5001, hsa-mir-1972-1, hsa-mir-4506,
hsa-mir-199b, hsa-mir-4677, hsa-mir-4748, hsa-mir-4436b-1, hsa-mir-4648, hsa-mir-4296, hsa-mir-505, hsa-mir-584, hsa-mir-647, hsa-mir-1296, hsa-mir-6080, hsa-mir-6864, hsa-mir-3142, hsa-mir-578, hsa-mir-5683, hsa-mir-3189, hsa-mir-6089-1, hsa-mir-23a, hsa-mir-6803, hsa-mir-548aa-2, hsa-mir-4257, hsa-mir-548o-2, hsa-mir-590, hsa-mir-4537, hsa-mir-186,
hsa-mir-571, hsa-mir-6516, hsa-mir-6880, hsa-mir-6848, hsa-mir-6814, hsa-mir-4681, hsa-mir-340, hsa-mir-4688, hsa-mir-455, hsa-mir-4473, hsa-mir-409, hsa-mir-937, hsa-mir-6505, hsa-mir-4639, hsa-mir-144, hsa-mir-593, hsa-mir-6851, hsa-mir-7110, hsa-mir-6757, hsa-mir-181d, hsa-mir-499a, hsa-mir-4635, hsa-mir-663a, hsa-mir-1914, hsa-mir-7161,
hsa-mir-4508, hsa-mir-4427, hsa-mir-29c, hsa-mir-5700, hsa-mir-548f-5, hsa-mir-548q, hsa-mir-5004, hsa-mir-4469, hsa-mir-6822, hsa-mir-3177, hsa-mir-938, hsa-mir-1302-10, hsa-mir-3610, hsa-mir-544b, hsa-mir-761, hsa-mir-4436b-2, hsa-mir-10526, hsa-mir-194-1, hsa-mir-1244-1, hsa-mir-759, hsa-mir-4671, hsa-mir-6831, hsa-mir-3163, hsa-mir-4655, hsa-mir-5584,
hsa-mir-3909, hsa-mir-10400, hsa-mir-7852, hsa-mir-6759, hsa-mir-3907, hsa-mir-6859-3, hsa-mir-6740, hsa-mir-1183, hsa-mir-6514, hsa-mir-7152, hsa-mir-7847, hsa-mir-26b, hsa-mir-6501, hsa-mir-3675, hsa-mir-148b, hsa-mir-3115, hsa-mir-4793, hsa-mir-4503, hsa-mir-4747, hsa-mir-153-1, hsa-mir-19a, hsa-mir-1972-2, hsa-mir-125b-2, hsa-mir-548c, hsa-mir-4435-2,
hsa-mir-1285-1, hsa-mir-4421, hsa-mir-3619, hsa-mir-3198-2, hsa-mir-3912, hsa-mir-6835, hsa-mir-4800, hsa-mir-6784, hsa-mir-5087, hsa-mir-3940, hsa-mir-6770-1, hsa-mir-3661, hsa-mir-6721, hsa-mir-656, hsa-mir-7113, hsa-mir-3143, hsa-mir-3978, hsa-mir-3153, hsa-mir-548a-2, hsa-mir-6837, hsa-mir-4695, hsa-mir-3936, hsa-mir-3916, hsa-mir-5698, hsa-let-7i,
hsa-mir-4640, hsa-mir-4794, hsa-mir-564, hsa-mir-6776, hsa-mir-145, hsa-mir-6804, hsa-mir-661, hsa-mir-6823, hsa-mir-4449, hsa-mir-6774, hsa-mir-4706, hsa-mir-3190, hsa-mir-4538, hsa-mir-10522, hsa-mir-4779, hsa-mir-4505, hsa-mir-4726, hsa-mir-4467, hsa-mir-7109, hsa-mir-4669, hsa-mir-6825, hsa-mir-3714, hsa-mir-181a-2, hsa-mir-4668, hsa-mir-5188,
hsa-mir-3655, hsa-mir-596, hsa-mir-4734, hsa-mir-4673, hsa-mir-378a, hsa-mir-616, hsa-mir-3191, hsa-mir-6855, hsa-mir-4265, hsa-mir-3613, hsa-mir-548k, hsa-mir-6884, hsa-mir-3692, hsa-mir-320a, hsa-mir-671, hsa-mir-4716, hsa-mir-9898, hsa-mir-8077, hsa-mir-3134, hsa-mir-484, hsa-mir-11401, hsa-mir-6779, hsa-mir-4786, hsa-mir-6797, hsa-mir-4443,
hsa-mir-6727, hsa-mir-6748, hsa-mir-1302-5, hsa-mir-6510, hsa-mir-4633, hsa-mir-1255b-2, hsa-mir-1205, hsa-mir-6126, hsa-mir-4771-2, hsa-mir-486-1, hsa-mir-6513, hsa-mir-298, hsa-mir-22, hsa-mir-195, hsa-mir-1343, hsa-mir-8085, hsa-mir-6876, hsa-mir-5009, hsa-mir-6870, hsa-mir-660, hsa-mir-33b, hsa-mir-5003, hsa-mir-5580, hsa-mir-3611, hsa-mir-12115,
hsa-mir-378e, hsa-mir-3157, hsa-mir-3130-2, hsa-mir-3622b, hsa-mir-4256, hsa-mir-6729, hsa-mir-1306, hsa-mir-10397, hsa-mir-550a-1, hsa-mir-3154, hsa-mir-762, hsa-mir-4680, hsa-mir-1976, hsa-mir-12131, hsa-mir-4499, hsa-mir-6732, hsa-mir-611, hsa-mir-3202-2, hsa-mir-6873, hsa-mir-3159, hsa-mir-296, hsa-mir-4289, hsa-mir-6807, hsa-mir-4784, hsa-mir-4687,
hsa-mir-4484, hsa-mir-548h-2, hsa-mir-6739, hsa-mir-12127, hsa-mir-2909, hsa-mir-7114, hsa-mir-2392, hsa-mir-1278, hsa-mir-6833, hsa-mir-3654, hsa-mir-3620, hsa-mir-4665, hsa-mir-8069-2, hsa-mir-500b, hsa-mir-361, hsa-mir-4773-2, hsa-mir-6882, hsa-mir-7112, hsa-mir-10396a, hsa-mir-10392, hsa-mir-4642, hsa-mir-155, hsa-mir-4437, hsa-mir-320b-2, hsa-mir-4432,
hsa-mir-4326, hsa-mir-4514, hsa-mir-3175, hsa-mir-3934, hsa-mir-5684, hsa-mir-606, hsa-mir-4276, hsa-mir-4304, hsa-mir-5587, hsa-mir-635, hsa-mir-624, hsa-mir-7848, hsa-mir-4684, hsa-mir-6763, hsa-mir-6887, hsa-mir-6743, hsa-mir-4725, hsa-mir-4785, hsa-mir-502, hsa-mir-638, hsa-mir-4518, hsa-mir-4745, hsa-mir-6801, hsa-mir-664b, hsa-mir-642b,
hsa-mir-12114, hsa-mir-6847, hsa-mir-933, hsa-mir-5690, hsa-mir-6892, hsa-mir-4534, hsa-mir-6766, hsa-mir-185, hsa-mir-4691, hsa-mir-6734, hsa-mir-10399, hsa-mir-6780b, hsa-mir-6735, hsa-mir-377, hsa-mir-3908, hsa-mir-6811, hsa-mir-766, hsa-mir-548v, hsa-mir-4526, hsa-mir-7107, hsa-mir-4738, hsa-mir-1307, hsa-mir-146b, hsa-mir-412, hsa-mir-6730,
hsa-mir-4252, hsa-mir-6747, hsa-mir-6863, hsa-mir-1207, hsa-mir-4515, hsa-let-7f-1, hsa-mir-5702, hsa-mir-5581, hsa-mir-6793, hsa-mir-548p, hsa-mir-1255a, hsa-mir-375, hsa-mir-589, hsa-mir-625, hsa-mir-3197, hsa-mir-6895, hsa-mir-211, hsa-mir-887, hsa-mir-548ac, hsa-mir-3146, hsa-mir-3176, hsa-mir-586, hsa-mir-3622a, hsa-mir-30e, hsa-mir-6821,
hsa-mir-652, hsa-mir-6791, hsa-mir-100, hsa-mir-4685, hsa-mir-7705, hsa-mir-7151, hsa-mir-6877, hsa-mir-6850, hsa-mir-6775, hsa-mir-551a, hsa-mir-591, hsa-mir-548j, hsa-mir-3662, hsa-mir-4285, hsa-mir-7-3, hsa-mir-337, hsa-mir-6806, hsa-mir-1291, hsa-mir-1256, hsa-mir-497, hsa-mir-4658, hsa-mir-3944, hsa-mir-4258, hsa-mir-6816, hsa-mir-4425,
hsa-mir-4659b, hsa-mir-541, hsa-mir-6834, hsa-mir-3615, hsa-mir-3202-1, hsa-mir-3180-1, hsa-mir-7974, hsa-mir-12132, hsa-mir-6869, hsa-mir-1226, hsa-mir-3122, hsa-mir-621, hsa-mir-3140, hsa-mir-6508, hsa-mir-3945, hsa-mir-548t, hsa-mir-191, hsa-mir-30b, hsa-mir-2278, hsa-mir-6771, hsa-mir-4710, hsa-mir-6755, hsa-mir-3152, hsa-mir-6133, hsa-mir-4470,
hsa-mir-3927, hsa-mir-3681, hsa-mir-4315-1, hsa-mir-205, hsa-mir-6854, hsa-mir-4632, hsa-mir-1234, hsa-mir-4441, hsa-mir-1260b, hsa-mir-6746, hsa-mir-3646, hsa-mir-3678, hsa-mir-4727, hsa-mir-6785, hsa-mir-557, hsa-mir-6125, hsa-mir-4729, hsa-mir-4278, hsa-mir-466, hsa-mir-182, hsa-mir-744, hsa-mir-711, hsa-mir-4759, hsa-mir-2682, hsa-mir-3199-1,
hsa-mir-4315-2, hsa-mir-1302-11, hsa-mir-4796, hsa-mir-3680-2, hsa-mir-6752, hsa-mir-3160-2, hsa-mir-425, hsa-mir-129-1, hsa-mir-4672, hsa-mir-6865, hsa-mir-1304, hsa-mir-4511, hsa-mir-8055, hsa-mir-1292, hsa-mir-4636, hsa-mir-6728, hsa-mir-6741, hsa-mir-32, hsa-mir-1908, hsa-mir-3674, hsa-mir-1273h, hsa-mir-1539, hsa-mir-6871, hsa-mir-7850, hsa-mir-7854,
hsa-mir-181c, hsa-mir-20a, hsa-mir-6818, hsa-mir-4749, hsa-mir-3926-1, hsa-mir-362, hsa-mir-1224, hsa-mir-4781, hsa-mir-3162, hsa-mir-4440, hsa-mir-8062, hsa-mir-3184, hsa-mir-15a, hsa-mir-658, hsa-mir-7-1, hsa-mir-23b, hsa-mir-151a, hsa-mir-133a-1, hsa-mir-548z, hsa-mir-4750, hsa-mir-4736, hsa-mir-628, hsa-mir-550a-2, hsa-mir-4638, hsa-mir-4457,
hsa-mir-4529, hsa-mir-561, hsa-mir-24-1, hsa-let-7d, hsa-mir-620, hsa-mir-4769
